Organism: Homo sapiens
Source: Enrichr library Rare Diseases GeneRIF ARCHS4 Predictions
Set type: genes associated with a disease
Resource: https://www.ncbi.nlm.nih.gov/gene/about-generif

Genes (200):
A1BG, A1CF, AADAC, ABCB11, ABCB4, ABCG5, ABCG8, ACOT12, ACOX2, ACSM2A, ACSM2B, ACSM5, ADH1A, ADH1C, ADH4, ADH6, AFM, AGT, AGXT, AGXT2, AKR1C4, AKR1C8, ALB, ALDH4A1, AMBP,
AMDHD1, ANG, ANGPTL3, AOX1, APCS, APOA2, APOA5, APOC1, APOC2, APOC3, APOC4, APOC4-APOC2, APOF, APOH, ARG1, ASGR2, ATF5, AZGP1P1, BAAT, BHMT, BHMT2, C1S, C2, C3, C3P1,
C4A, C4B, C4BPA, C5, C6, C8A, C8B, C8G, C9, CES1, CFB, CFH, CFHR1, CFHR2, CFHR3, CFHR4, CFHR5, CP, CPB2, CPN1, CPN2, CYP2A6, CYP2B6, CYP2C19, CYP2C8,
CYP2C9, CYP2D6, CYP2E1, CYP4A11, CYP4A22, CYP4F2, CYP4F3, CYP8B1, DMGDH, DPYS, EHHADH, EPHX1, F11, F12, F13B, F2, F5, F7, F9, FCN2, FETUB, FGA, FGB, FGG, FGL1,
FMO3, FMO5, FTCD, G6PC1, GBP7, GCKR, GJB1, GLYAT, GLYATL1, GLYCTK, GNMT, GYS2, H6PD, HABP2, HAL, HAO1, HAO2, HGD, HGFAC, HMGCS2, HP, HPD, HPN, HPR, HPX,
HRG, HSD17B6, IGFALS, INHBC, ITIH1, ITIH2, ITIH3, ITIH4, KNG1, LPA, LRG1, MASP2, MAT1A, MBL2, MST1, MTND4P20, OIT3, ORM1, ORM2, OTC, PAH, PCSK6, PGLYRP2, PLG, PLGLB2,
PON1, PROC, PRODH2, RBP4, RBP5, RGN, RP11-35N6.6, RP4-608O15.3, RP5-966M1.6, SAA4, SARDH, SDS, SEC16B, SERPINA1, SERPINA10, SERPINA11, SERPINA4, SERPINA7, SERPINC1, SERPIND1, SERPINF2, SERPING1, SHMT1, SLC10A1, SLC22A1,
SLC22A10, SLC22A7, SLC25A47, SLC27A2, SLC2A2, SLC38A3, SLCO1B1, SNTB1, SULT2A1, TAT, TDO2, TF, TFR2, TMPRSS6, UGT1A1, UGT1A3, UGT1A4, UGT1A9, UGT2B10, UGT2B15, UGT2B4, UGT2B7, UGT3A1, UROC1, VTN

Set: Richter syndrome
